Organism: Dictyostelium discoideum
Source: Gene Ontology annotations
Aspect: molecular function
Evidence codes: IBA biological aspect of ancestor; IEA electronic annotation; ISS sequence or structural similarity

Genes annotated directly (1):
- alg8 (dolichyl-phosphate-glucose alpha-1,3-glucosyltransferase): enables, IEA; ISS; IBA

GO term: dolichyl pyrophosphate Glc1Man9GlcNAc2 alpha-1,3-glucosyltransferase activity
Catalysis of the addition of the second glucose residue to the lipid-linked oligosaccharide precursor for N-linked glycosylation; the transfer of glucose from dolichyl phosphate glucose (Dol-P-Glc) on to the lipid-linked oligosaccharide Glc(1)Man(9)GlcNAc(2)-PP-Dol.
Identifier: GO:0042283
Synonyms: dolichyl-P-Glc:Glc1Man9GlcNAc2-PP-dolichyl glucosyltransferase activity
Parent terms: is a dolichyl-phosphate-glucose-glycolipid alpha-glucosyltransferase activity
